Organism: Homo sapiens
Source: Harmonizome dataset GO Biological Process Annotations 2023
Set type: biological process
Association: gene-biological process associations from curated gene annotations
Measurement: association by literature curation

Genes (11):
ALOX15 ANO6 APLP2 C3 CD300A F2RL1 NCKAP1L PLCG2 RAB31 TREM2 UXT

Gene set: regulation of phagocytosis, engulfment
Any process that modulates the frequency, rate or extent of the internalization of bacteria, immune complexes and other particulate matter or of an apoptotic cell by phagocytosis. (Gene Ontology, GO_0060099)
Link: http://amigo.geneontology.org/amigo/term/GO_0060099
